microRNA set: phosphoserine residue binding (GO:0050815)
Species: Mus musculus
Database: miEAA, GO Annotations indirect mature

microRNAs (34):
- mmu-miR-1195
- mmu-miR-149-5p
- mmu-miR-15a-5p
- mmu-miR-1950
- mmu-miR-19b-3p
- mmu-miR-22-3p
- mmu-miR-223-3p
- mmu-miR-24-3p
- mmu-miR-26a-5p
- mmu-miR-298-5p
- mmu-miR-301b-3p
- mmu-miR-3084-3p
- mmu-miR-3089-5p
- mmu-miR-324-3p
- mmu-miR-340-5p
- mmu-miR-34a-5p
- mmu-miR-34b-5p
- mmu-miR-34c-5p
- mmu-miR-449a-5p
- mmu-miR-449b
- mmu-miR-449c-5p
- mmu-miR-451a
- mmu-miR-5107-5p
- mmu-miR-5110
- mmu-miR-5135
- mmu-miR-541-5p
- mmu-miR-590-3p
- mmu-miR-665-3p
- mmu-miR-706
- mmu-miR-709
- mmu-miR-7b-5p
- mmu-miR-804
- mmu-miR-881-3p
- mmu-miR-9-5p
